RING1 (ring finger protein 1)
Homo sapiens, TransmiR v3, ChIP-seq

Level 1: binding at a predicted promoter (44):
hsa-mir-10396a hsa-mir-10396b hsa-mir-10401 hsa-mir-10a hsa-mir-12136 hsa-mir-1233-1 hsa-mir-1244-1 hsa-mir-1248 hsa-mir-1302-3 hsa-mir-149 hsa-mir-2110 hsa-mir-26a-1 hsa-mir-2909 hsa-mir-3171 hsa-mir-33b hsa-mir-340 hsa-mir-3648-1 hsa-mir-3648-2 hsa-mir-3650 hsa-mir-3659 hsa-mir-3666 hsa-mir-3940 hsa-mir-424 hsa-mir-4278 hsa-mir-4476
hsa-mir-4477a hsa-mir-4488 hsa-mir-4540 hsa-mir-4709 hsa-mir-4714 hsa-mir-4716 hsa-mir-503 hsa-mir-615 hsa-mir-6507 hsa-mir-6724-1 hsa-mir-6724-2 hsa-mir-6724-3 hsa-mir-6724-4 hsa-mir-6731 hsa-mir-6752 hsa-mir-6777 hsa-mir-8057 hsa-mir-8078 hsa-mir-8089

Level 2: binding at a promoter supported by high-throughput data (19):
hsa-mir-3162, hsa-mir-3121, hsa-mir-626, hsa-mir-548l, hsa-mir-4653, hsa-mir-638, hsa-mir-5000, hsa-mir-6070, hsa-mir-5695, hsa-mir-4504, hsa-mir-3163, hsa-mir-4515, hsa-mir-943, hsa-mir-6780a, hsa-mir-6793, hsa-mir-4485, hsa-mir-6828, hsa-mir-4748, hsa-mir-6728
